Disease: retinitis pigmentosa 37
Species: Rattus norvegicus
Database: Alliance of Genome Resources disease annotations
Description: A retinitis pigmentosa that has material basis in mutation in the NR2E3 gene on chromosome 15q23.
Identifier: DOID:0110399
Synonyms: RP37
Parent terms: is a autosomal dominant disease; is a autosomal recessive disease; is a retinitis pigmentosa
Evidence codes: IEA electronic annotation

Associated genes (1):
- Nr2e3 (nuclear receptor subfamily 2, group E, member 3): implicated via orthology, IEA based on NR2E3 (Hsa)
